U3 snoRNA binding
Homo sapiens, Harmonizome dataset GO Molecular Function Annotations 2023

Interacting selectively and non-covalently with U3 small nucleolar RNA. (Gene Ontology, GO_0034511)

Link: http://amigo.geneontology.org/amigo/term/GO:0034511
Set type: molecular function
Association: gene-molecular function associations from curated gene annotations
Measurement: association by literature curation

Genes (10):
- UTP25 (UTP25 small subunit processome component)
- PRKDC (protein kinase, DNA-activated, catalytic subunit)
- BMS1 (BMS1 ribosome biogenesis factor)
- RRP9 (ribosomal RNA processing 9, U3 small nucleolar RNA binding protein)
- SNU13 (small nuclear ribonucleoprotein 13)
- ISG20 (interferon stimulated exonuclease gene 20)
- TBL3 (transducin beta like 3)
- XRCC5 (X-ray repair cross complementing 5)
- DHX37 (DEAH-box helicase 37)
- TSR1 (TSR1 ribosome maturation factor)
